# Proximal Tubule Cell Kidney Mouse

Organism: Mus musculus
Source: Enrichr library CellMarker 2024
Set type: marker genes of a cell type
Resource: http://bio-bigdata.hrbmu.edu.cn/CellMarker/

Genes (94):
Acox3 ACSM2A Acy3 Adsl Ak4 Akr1a1 Aldh6a1 Aspdh Ass1 Bdh2 Calml4 Cat Ccdc107 Cda Cela1 Cndp2 Scp2 Cxcr4 Cyp2e1 DEFB129 Dnajc12 Dnase1 Ephx2 Errfi1 Fanca
Fbp1 Fmo2 Folr1 Fth1 Fut9 G6pc1 Gcdh Ghr Glyat Gpd1 Gpx1 Gstz1 Guca2b Hao2 Hsd3b2 Hspe1 Hykk Inmt Kcnj15 Khk Ldhd Lrp2 Macrod2 Mep1a Mettl26
Miox Mpv17l Nat8 Neu1 Nox4 Nudt19 Pck1 Pdzk1 Pecr Pipox Prodh Prss8 Rab11fip3 Rida Slc13a3 Slc17a1 Slc17a3 Slc22a1 Slc22a12 Slc22a6 Slc22a8 Slc27a2 Slc34a1 Slc37a4 Slc47a1
Slc4a4 Slc5a8 Slc67a1 Slc6a18 Slc6a19 Slc7a13 Slc7a7 Sord Tcn2 Tmem106a Tmem150a Tmem174 Tnfaip8 Trim7 Ttc36 Ugt3a1 Ugt3a2 Upb1 Xylb
